Set: GOBP_REGULATION_OF_MONOCYTE_CHEMOTAXIS
Species: Mus musculus
Database: MSigDB 2026.2.Mm, GO biological process
Description: regulation of monocyte chemotaxis
Exact source: GO:0090025

Members (31):
Aif1, Ano6, App, Ccl1, Ccl2, Ccl5, Ccn3, Ccr1, Ccr1l1, Ccr2, Creb3, Cx3cr1, Cxcl10, Cxcl12, Cxcl17, Defb25, Dusp1, Fpr2, Grem1, Hmgb1, Lgmn, Lyn, Mospd2, Nbl1, Ninj1,
Pla2g7, S100a14, Serpine1, Slamf8, Slit2, Tnfsf18
